Organism: Mus musculus
Source: miEAA, Published expressed tissue precursor

microRNAs (171):
mmu-let-7a-1, mmu-let-7a-2, mmu-let-7c-1, mmu-let-7f-2, mmu-let-7g, mmu-mir-101b, mmu-mir-103-2, mmu-mir-106b, mmu-mir-107, mmu-mir-10a, mmu-mir-10b, mmu-mir-1191b, mmu-mir-1198, mmu-mir-122, mmu-mir-125b-2, mmu-mir-128-1, mmu-mir-128-2, mmu-mir-130a, mmu-mir-130b, mmu-mir-132, mmu-mir-133a-1, mmu-mir-133a-2, mmu-mir-139, mmu-mir-143, mmu-mir-144,
mmu-mir-145a, mmu-mir-146a, mmu-mir-148a, mmu-mir-148b, mmu-mir-149, mmu-mir-150, mmu-mir-151, mmu-mir-152, mmu-mir-154, mmu-mir-15a, mmu-mir-15b, mmu-mir-16-1, mmu-mir-16-2, mmu-mir-181a-1, mmu-mir-181a-2, mmu-mir-181c, mmu-mir-181d, mmu-mir-182, mmu-mir-183, mmu-mir-184, mmu-mir-185, mmu-mir-186, mmu-mir-188, mmu-mir-190a, mmu-mir-190b,
mmu-mir-192, mmu-mir-1933, mmu-mir-193a, mmu-mir-193b, mmu-mir-194-2, mmu-mir-1943, mmu-mir-1947, mmu-mir-1955, mmu-mir-195a, mmu-mir-1963, mmu-mir-1964, mmu-mir-196a-2, mmu-mir-1981, mmu-mir-199b, mmu-mir-1a-1, mmu-mir-200b, mmu-mir-203, mmu-mir-204, mmu-mir-208b, mmu-mir-210, mmu-mir-211, mmu-mir-212, mmu-mir-221, mmu-mir-222, mmu-mir-224,
mmu-mir-23a, mmu-mir-23b, mmu-mir-26a-2, mmu-mir-26b, mmu-mir-27a, mmu-mir-28a, mmu-mir-296, mmu-mir-298, mmu-mir-29a, mmu-mir-300, mmu-mir-301a, mmu-mir-30a, mmu-mir-30b, mmu-mir-30c-1, mmu-mir-32, mmu-mir-320, mmu-mir-322, mmu-mir-326, mmu-mir-328, mmu-mir-329, mmu-mir-335, mmu-mir-339, mmu-mir-340, mmu-mir-341, mmu-mir-342,
mmu-mir-345, mmu-mir-3473d, mmu-mir-34a, mmu-mir-34c, mmu-mir-350, mmu-mir-351, mmu-mir-361, mmu-mir-362, mmu-mir-365-2, mmu-mir-369, mmu-mir-376b, mmu-mir-376c, mmu-mir-378b, mmu-mir-378c, mmu-mir-378d, mmu-mir-379, mmu-mir-381, mmu-mir-382, mmu-mir-411, mmu-mir-412, mmu-mir-421, mmu-mir-423, mmu-mir-450b, mmu-mir-455, mmu-mir-483,
mmu-mir-484, mmu-mir-487b, mmu-mir-488, mmu-mir-489, mmu-mir-493, mmu-mir-495, mmu-mir-496a, mmu-mir-499, mmu-mir-500, mmu-mir-501, mmu-mir-503, mmu-mir-504, mmu-mir-5099, mmu-mir-511, mmu-mir-532, mmu-mir-540, mmu-mir-541, mmu-mir-542, mmu-mir-543, mmu-mir-574, mmu-mir-582, mmu-mir-615, mmu-mir-6236, mmu-mir-652, mmu-mir-653,
mmu-mir-666, mmu-mir-667, mmu-mir-668, mmu-mir-673, mmu-mir-674, mmu-mir-676, mmu-mir-679, mmu-mir-6944, mmu-mir-700, mmu-mir-708, mmu-mir-744, mmu-mir-7a-1, mmu-mir-8111, mmu-mir-872, mmu-mir-874, mmu-mir-877, mmu-mir-92a-2, mmu-mir-92b, mmu-mir-98, mmu-mir-99a, mmu-mir-99b

microRNA set: Muscle
